Abnormal ulnar epiphysis morphology
Homo sapiens, Human Phenotype Ontology gene annotations

Identifier: HP:0004037
Synonyms: Abnormality of the epiphyseal plate of the ulna; Abnormality of the ulnar epiphyses
Parent terms: is a Abnormal upper limb epiphysis morphology; is a Abnormal morphology of ulna
Child terms with annotated genes: Abnormal ulnar styloid process morphology (2)

Genes with this phenotype in their diseases (1):
- SLC26A2 (solute carrier family 26 member 2): Multiple epiphyseal dysplasia type 4 (ORPHA:93307, occasional)

Further genes annotated to more specific terms (2):
- BGN (biglycan)
- COL2A1 (collagen type II alpha 1 chain)
